Organism: Homo sapiens
Source: miEAA, NPInter mature

microRNAs (10):
hsa-miR-520f-3p, hsa-miR-190a-5p, hsa-miR-376a-3p, hsa-miR-501-3p, hsa-miR-190b-5p, hsa-miR-670-5p, hsa-miR-1306-3p, hsa-miR-376b-3p, hsa-miR-338-3p, hsa-miR-502-5p

microRNA set: ARPC1B
